osmosensory signaling pathway
Aspergillus nidulans FGSC A4, Gene Ontology annotations

The series of molecular signals initiated in response to osmotic change.

Identifier: GO:0007231
Synonyms: osmolarity sensing; osmolarity sensing signaling pathway; osmolarity sensing signalling pathway; osmosensory signal transduction; osmosensory signalling pathway; signal transduction during osmotic stress
Parent terms: is a intracellular signal transduction; is a cellular response to osmotic stress
Child terms with annotated genes: osmosensory signaling pathway via Sho1 osmosensor (4); osmosensory signaling via phosphorelay pathway (4)
Aspect: biological process
Evidence codes: IBA biological aspect of ancestor; IEA electronic annotation; IMP mutant phenotype; ISA sequence alignment

Genes annotated directly (4):
- mpkC (mitogen-activated protein kinase mpkC): involved in, IBA
- pbsA: involved in, IEA
- sakA (mitogen-activated protein kinase hogA): involved in, IBA | acts upstream of or within, IMP PMID:19596074; ISA PMID:11918796
- sskA (protein sskA): acts upstream of or within, IMP PMID:19596074

Further genes annotated to more specific terms (6):
tcsB, ANIA_07041, sho1, ste20, ypdA, srrA
